Compound: DEOXYCYTIDINE
Organism: Homo sapiens
Source: DGIdb

Targets (4):
- CDA (cytidine deaminase): NCI
- CDKN1A (cyclin dependent kinase inhibitor 1A): NCI
- DCK (deoxycytidine kinase): NCI
- TK1 (thymidine kinase 1): TTD
